# asymmetric cell division

Organism: Danio rerio
Source: Gene Ontology annotations
Aspect: biological process
Evidence codes: IMP mutant phenotype

The asymmetric division of cells to produce two daughter cells with different developmental potentials. It is of fundamental significance for the generation of cell diversity.

Genes annotated directly (1):
- anln (anillin, actin binding protein): acts upstream of or within, IMP PMID:25655700

Further genes annotated to more specific terms (1):
- kcng4b (potassium voltage-gated channel modifier subfamily G member 4b)

Identifier: GO:0008356
Synonyms: asymmetrical cell division
Parent terms: is a cell division
Child terms with annotated genes: asymmetric neuroblast division (1)
